GO term: poly(A)-specific ribonuclease activity
Species: Macaca mulatta
Database: Gene Ontology annotations
Description: Catalysis of the exonucleolytic cleavage of poly(A) to 5'-AMP.
Identifier: GO:0004535
Synonyms: poly(A)-specific RNase activity
Parent terms: is a 3'-5'-RNA exonuclease activity
Aspect: molecular function
Evidence codes: IBA biological aspect of ancestor; IEA electronic annotation

Genes annotated directly (5):
- CNOT7 (CCR4-NOT transcription complex subunit 7): enables, IEA; IBA
- CNOT2 (CCR4-NOT transcription complex subunit 2): contributes to, IEA
- CNOT1 (CCR4-NOT transcription complex subunit 1): contributes to, IEA
- PAN2 (poly(A) specific ribonuclease subunit PAN2): contributes to, IBA | enables, IEA
- PAN3 (poly(A) specific ribonuclease subunit PAN3): contributes to, IEA

Genes annotated directly: enables, IEA (4):
CNOT6L, PARN, PNLDC1, TOE1

Genes annotated directly: enables, IBA; IEA (4):
- CNOT6 (CCR4-NOT transcription complex subunit 6)
- CNOT8 (CCR4-NOT transcription complex subunit 8)
- NOCT (nocturnin)
- PDE12 (phosphodiesterase 12)
